GO term: dehydrodolichyl diphosphate synthase complex
Species: Rattus norvegicus
Database: Gene Ontology annotations
Description: A protein complex which is capable of dehydrodolichyl diphosphate synthase activity.
Identifier: GO:1904423
Parent terms: is a polyprenyl diphosphate synthase complex
Aspect: cellular component
Evidence codes: IBA biological aspect of ancestor; IEA electronic annotation; ISO sequence orthology

Genes annotated directly (2):
- Dhdds (dehydrodolichyl diphosphate synthase subunit): part of, IBA; IEA; ISO
- Nus1 (NUS1 dehydrodolichyl diphosphate synthase subunit): part of, IEA; IBA; ISO
